GO term: regulation of arginine biosynthetic process
Species: Candida parapsilosis CDC317
Database: Gene Ontology annotations
Description: Any process that modulates the frequency, rate or extent of arginine biosynthetic process.
Identifier: GO:1900079
Synonyms: regulation of arginine anabolism; regulation of arginine biosynthesis; regulation of arginine formation; regulation of arginine synthesis
Parent terms: is a regulation of small molecule metabolic process; is a regulation of amino acid biosynthetic process
Regulates: regulates L-arginine biosynthetic process
Aspect: biological process
Evidence codes: IMP mutant phenotype

Genes annotated directly (1):
- DAL81 (Dal81p): acts upstream of or within, IMP PMID:29564399
